Organism: Homo sapiens
Source: Harmonizome dataset HuGE Navigator Gene-Phenotype Associations
Set type: phenotype
Association: gene-phenotype associations by automated GWAS curation
Measurement: genetic association by text-mining

Genes (102):
- APOH (apolipoprotein H)
- F13A1 (coagulation factor XIII A chain)
- F5 (coagulation factor V)
- TLR4 (toll like receptor 4)
- NFKBIA (NFKB inhibitor alpha)
- SERPINE1 (serpin family E member 1)
- HTR2A (5-hydroxytryptamine receptor 2A)
- XRCC1 (X-ray repair cross complementing 1)
- CETP (cholesteryl ester transfer protein)
- CAVIN3 (caveolae associated protein 3)
- CCR5 (C-C motif chemokine receptor 5)
- TNFRSF11B (TNF receptor superfamily member 11b)
- TNF (tumor necrosis factor)
- PPARA (peroxisome proliferator activated receptor alpha)
- F2 (coagulation factor II, thrombin)
- HSPA4 (heat shock protein family A (Hsp70) member 4)
- MT2A (metallothionein 2A)
- MMP2 (matrix metallopeptidase 2)
- PWAR1 (Prader Willi/Angelman region RNA 1)
- VKORC1 (vitamin K epoxide reductase complex subunit 1)
- GP1BB (glycoprotein Ib platelet subunit beta)
- PLG (plasminogen)
- PROS1 (protein S)
- MAPT (microtubule associated protein tau)
- IL6 (interleukin 6)
- TMCO5A (transmembrane and coiled-coil domains 5A)
- HLA-DRB1 (major histocompatibility complex, class II, DR beta 1)
- TNFRSF4 (TNF receptor superfamily member 4)
- ADRB3 (adrenoceptor beta 3)
- GNB3 (G protein subunit beta 3)
- SHPK (sedoheptulokinase)
- ACE (angiotensin I converting enzyme)
- LPL (lipoprotein lipase)
- F3 (coagulation factor III, tissue factor)
- IL6R (interleukin 6 receptor)
- IL10 (interleukin 10)
- IL4R (interleukin 4 receptor)
- GP6 (glycoprotein VI platelet)
- NPR1 (natriuretic peptide receptor 1)
- CRP (C-reactive protein)
- FGB (fibrinogen beta chain)
- CDKN2B (cyclin dependent kinase inhibitor 2B)
- TIMP3 (TIMP metallopeptidase inhibitor 3)
- ITGA2 (integrin subunit alpha 2)
- CCL2 (C-C motif chemokine ligand 2)
- F7 (coagulation factor VII)
- CSF3 (colony stimulating factor 3)
- ITGB3 (integrin subunit beta 3)
- FABP2 (fatty acid binding protein 2)
- ESR1 (estrogen receptor 1)
- ITGA2B (integrin subunit alpha 2b)
- SH3GL2 (SH3 domain containing GRB2 like 2, endophilin A1)
- AGTR1 (angiotensin II receptor type 1)
- NOS3 (nitric oxide synthase 3)
- CTH (cystathionine gamma-lyase)
- NOS2 (nitric oxide synthase 2)
- TIMP2 (TIMP metallopeptidase inhibitor 2)
- APOA5 (apolipoprotein A5)
- VCAM1 (vascular cell adhesion molecule 1)
- IL1A (interleukin 1 alpha)
- PDE4D (phosphodiesterase 4D)
- NQO1 (NAD(P)H quinone dehydrogenase 1)
- HFE (homeostatic iron regulator)
- IRF5 (interferon regulatory factor 5)
- SELE (selectin E)
- TNFSF4 (TNF superfamily member 4)
- MTHFR (methylenetetrahydrofolate reductase)
- CX3CR1 (C-X3-C motif chemokine receptor 1)
- MIF (macrophage migration inhibitory factor)
- GP1BA (glycoprotein Ib platelet subunit alpha)
- APOE (apolipoprotein E)
- MMP9 (matrix metallopeptidase 9)
- CDKN2A (cyclin dependent kinase inhibitor 2A)
- HSPA1B (heat shock protein family A (Hsp70) member 1B)
- PTGS2 (prostaglandin-endoperoxide synthase 2)
- REN (renin)
- MMP3 (matrix metallopeptidase 3)
- IFNG (interferon gamma)
- MMP1 (matrix metallopeptidase 1)
- SELPLG (selectin P ligand)
- FGA (fibrinogen alpha chain)
- PPARGC1A (PPARG coactivator 1 alpha)
- LIPC (lipase C, hepatic type)
- CXCL12 (C-X-C motif chemokine ligand 12)
- MBL2 (mannose binding lectin 2)
- THBS2 (thrombospondin 2)
- APOC3 (apolipoprotein C3)
- F13B (coagulation factor XIII B chain)
- VWF (von Willebrand factor)
- IL10RA (interleukin 10 receptor subunit alpha)
- HP (haptoglobin)
- TGFB1 (transforming growth factor beta 1)
- PON1 (paraoxonase 1)
- HABP2 (hyaluronan binding protein 2)
- F2R (coagulation factor II thrombin receptor)
- COL1A2 (collagen type I alpha 2 chain)
- CD14 (CD14 molecule)
- FGG (fibrinogen gamma chain)
- ALOX5 (arachidonate 5-lipoxygenase)
- HDAC4 (histone deacetylase 4)
- CCL5 (C-C motif chemokine ligand 5)
- AGT (angiotensinogen)

Set: Carotid Stenosis
